protein-containing complex disassembly (GO:0032984)
Rattus norvegicus, miEAA, GO Annotations indirect mature

microRNAs (1):
- rno-miR-17-5p
